microRNA set: secretory columnal luminar epithelial cell differentiation involved in prostate glandular acinus development
Species: Homo sapiens
Database: miEAA, miRPathDB GO Biological process mature

microRNAs (1):
- hsa-miR-27a-3p
